Organism: Mus musculus
Source: Gene Ontology annotations
Aspect: biological process
Evidence codes: IBA biological aspect of ancestor; IDA direct assay; IEA electronic annotation; IMP mutant phenotype; ISO sequence orthology; ISS sequence or structural similarity

Genes annotated directly (15):
- Pygl: involved in, IMP PMID:31701076; IMP PMID:36077341; IBA; ISO; 1 more
- Phkb (phosphorylase kinase beta): involved in, ISO
- Pgm1 (phosphoglucomutase 1): involved in, ISO PMID:28882528
- Pygm: acts upstream of or within, IDA PMID:15282316; IDA PMID:17689562; IMP (occurs in myotube) PMID:17689562 | involved in, IMP PMID:31511858; IBA; ISO; IEA
- Pygb: involved in, IDA PMID:32446205; IBA; ISO; IEA
- G6pc1 (glucose-6-phosphatase catalytic subunit 1): acts upstream of or within, IMP (occurs in liver) PMID:10625614; IMP (occurs in metanephros) PMID:10625614
- Pfkm (phosphofructokinase, muscle): acts upstream of or within, IMP (occurs in skeletal muscle tissue) PMID:19696889
- Pgm2 (phosphoglucomutase 2): involved in, IMP PMID:927504
- Stbd1 (starch binding domain 1): involved in, ISS; IEA
- Adrb1 (adrenergic receptor, beta 1): involved in, ISO
- Gaa (glucosidase, alpha, acid): acts upstream of or within, IMP (occurs in heart) PMID:10838256; IMP (occurs in brain) PMID:10838256; IMP (occurs in diaphragm) PMID:10838256; IMP (occurs in skeletal muscle tissue) PMID:10838256; 2 more | involved in, ISS; IBA; ISO; IEA
- Phkg2 (phosphorylase kinase, gamma 2 (testis)): involved in, IMP PMID:34083142
- Phka1 (phosphorylase kinase alpha 1): involved in, IEA; ISO
- Phkg1 (phosphorylase kinase gamma 1): involved in, IEA; ISO; ISO PMID:25340394
- Agl (amylo-1,6-glucosidase, 4-alpha-glucanotransferase): involved in, IMP PMID:24613482; IMP PMID:25092169; IEA; IBA; 1 more

Further genes annotated to more specific terms (10):
- Atg12 (autophagy related 12)
- Atg2a (autophagy related 2A)
- Atg2b (autophagy related 2B)
- Atg3 (autophagy related 3)
- Gabarapl1 (GABA type A receptor associated protein like 1)
- Rb1cc1 (RB1-inducible coiled-coil 1)
- Wdr45 (WD repeat domain 45)
- Wdr45b (WD repeat domain 45B)
- Wipi1 (WD repeat domain, phosphoinositide interacting 1)
- Wipi2 (WD repeat domain, phosphoinositide interacting 2)

GO term: glycogen catabolic process
The chemical reactions and pathways resulting in the breakdown of glycogen, a polydisperse, highly branched glucan composed of chains of D-glucose residues.
Identifier: GO:0005980
Synonyms: glycogen breakdown; glycogen catabolism; glycogen degradation; glycogenolysis
Parent terms: is a glycogen metabolic process; is a glucan catabolic process
Child terms with annotated genes: glycophagy (12)
